Gene list: Social Communication Disorder
Species: Homo sapiens
Database: Harmonizome dataset DisGeNET Gene-Disease Associations
Link: https://www.disgenet.org/browser/0/1/0/C0150080
Set type: disease
Association: gene-disease associations curated from genetic association studies
Measurement: genetic association by data aggregation from genome-wide association and other genetic association studies

Genes (40):
- BDNF (brain derived neurotrophic factor)
- TUBB3 (tubulin beta 3 class III)
- PINK1 (PTEN induced kinase 1)
- SLC6A8 (solute carrier family 6 member 8)
- SNCA (synuclein alpha)
- PRKN (parkin RBR E3 ubiquitin protein ligase)
- TBR1 (T-box brain transcription factor 1)
- EN2 (engrailed homeobox 2)
- SMARCA2 (SWI/SNF related BAF chromatin remodeling complex subunit ATPase 2)
- PTEN (phosphatase and tensin homolog)
- PIK3CD (phosphatidylinositol-4,5-bisphosphate 3-kinase catalytic subunit delta)
- CRH (corticotropin releasing hormone)
- GABRA5 (gamma-aminobutyric acid type A receptor subunit alpha5)
- PODXL (podocalyxin like)
- ALG11 (ALG11 alpha-1,2-mannosyltransferase)
- UCHL1 (ubiquitin C-terminal hydrolase L1)
- PIK3CG (phosphatidylinositol-4,5-bisphosphate 3-kinase catalytic subunit gamma)
- ADNP (activity dependent neuroprotector homeobox)
- TNF (tumor necrosis factor)
- VPS13C (vacuolar protein sorting 13 homolog C)
- CNTNAP2 (contactin associated protein 2)
- SHANK3 (SH3 and multiple ankyrin repeat domains 3)
- NRXN1 (neurexin 1)
- CTSS (cathepsin S)
- PIK3CB (phosphatidylinositol-4,5-bisphosphate 3-kinase catalytic subunit beta)
- NTF3 (neurotrophin 3)
- HGSNAT (heparan-alpha-glucosaminide N-acetyltransferase)
- IQSEC2 (IQ motif and Sec7 domain ArfGEF 2)
- MECP2 (methyl-CpG binding protein 2)
- LRRK2 (leucine rich repeat kinase 2)
- NLGN3 (neuroligin 3)
- SLC9A9 (solute carrier family 9 member A9)
- KMT2A (lysine methyltransferase 2A)
- PIK3CA (phosphatidylinositol-4,5-bisphosphate 3-kinase catalytic subunit alpha)
- PARK7 (Parkinsonism associated deglycase)
- CAPS2 (calcyphosine 2)
- TSC1 (TSC complex subunit 1)
- MED12 (mediator complex subunit 12)
- DNAJC6 (DnaJ heat shock protein family (Hsp40) member C6)
- HTRA2 (HtrA serine peptidase 2)
